Organism: Candida parapsilosis CDC317
Source: Gene Ontology annotations
Aspect: biological process
Evidence codes: IEA electronic annotation

Genes annotated directly (1):
- CEF3: acts upstream of or within, IEA

Further genes annotated to more specific terms (108):
CAM1, CAM1-1, CPAR2_101280, CPAR2_502370, DED1, ERF1, GCD1, GCD2, GCD6, GCD7, GCN3, RPP2A, RPP2B, SUP35, tA(AGC)1, tA(AGC)2, tA(AGC)3, tA(UGC)1, tA(UGC)2, tC(GCA)1, tD(GUC)1, tD(GUC)2, tD(GUC)3, tD(GUC)4, tD(GUC)5,
tE(CUC)1, tE(UUC)1, tE(UUC)2, tE(UUC)3, tE(UUC)4, TEF1, TEF2, tF(GAA)1, tF(GAA)2, tF(GAA)3, tG(GCC)1, tG(GCC)2, tG(GCC)3, tG(GCC)4, tG(UCC)1, tG(UCC)2, tH(GUG)1, tH(GUG)2, tI(AAU)1, tI(AAU)2, tI(AAU)3, tI(AAU)4, tI(UAU)1, TIF, tK(CUU)1,
tK(CUU)2, tK(CUU)3, tK(UUU)1, tK(UUU)2, tK(UUU)3, tL(AAG)1, tL(CAA)1, tL(CAA)2, tL(CAA)3, tL(UAA)1, tL(UAA)2, tM(CAU)1, tM(CAU)2, tM(CAU)3, tM(CAU)4, tN(GUU)1, tN(GUU)2, tN(GUU)3, tP(AGG)1, tP(UGG)1, tP(UGG)2, tP(UGG)3, tQ(CUG)1, tQ(UUG)1, tQ(UUG)2,
tQ(UUG)3, tR(ACG)1, tR(ACG)2, tR(CCG)1, tR(CCU)1, tR(UCU)1, tR(UCU)2, tR(UCU)3, tS(AGA)1, tS(AGA)2, tS(CAG)1, tS(CGA)1, tS(GCU)1, tS(UGA)1, tS(UGA)2, tT(AGU)1, tT(AGU)2, tT(AGU)3, tT(AGU)4, tT(CGU)1, tT(UGU)1, tT(UGU)2, tV(AAC)1, tV(AAC)2, tV(AAC)3,
tV(AAC)4, tV(CAC)1, tV(UAC)1, tW(CCA)1, tW(CCA)2, tY(GUA)1, tY(GUA)2, tY(GUA)3

GO term: cytoplasmic translation
The chemical reactions and pathways resulting in the formation of a protein in the cytoplasm. This is a ribosome-mediated process in which the information in messenger RNA (mRNA) is used to specify the sequence of amino acids in the protein.
Identifier: GO:0002181
Parent terms: is a translation
Child terms with annotated genes: cytoplasmic translational elongation (97); cytoplasmic translational initiation (9); cytoplasmic translational termination (2)
